MAX (MYC associated transcriptional regulator X)
Homo sapiens, ChEA3 tissue library, pancreas

Content: genes co-expressed with the factor in samples of this tissue

Co-expressed genes (300):
NRGN, GRAP2, CCL5, RGS18, KIF2A, PPBP, F13A1, GFI1B, GGTA1P, CAVIN2, TUBB1, P2RY12, APLF, PF4, MED12L, SLFN14, BEND2, PRKAR2B, MORC1, CD226, DAPP1, DDX11L9, MAP3K7CL, AKAP19, ACRBP,
PKHD1L1, RGS10, CXCR2P1, CCDC175, SEMA4D, TUBA8, GP1BA, ANGPT1, KLHDC1, SH3BGRL, CLEC1B, GP1BB, MTURN, SPX, RP3-370M22.8, SCLT1, RGS6, TREML1, RAP1B, CMTM2, RAB37, FRMD3, STON1-GTF2A1L, SH3BGRL2, MPIG6B,
GASK1A, MMD, DNM3, NEXN, ANO2, CD40LG, PTCRA, MBNL1, H3C10, FCER1G, ARHGAP6, RP11-1180F24.1, CFAP161, SLC9A9, BIN2, AP000705.8, H2AC6, RP11-142C4.5, ALOX12, GP9, LY6G6F, PIP4K2A, WIPF1, ITGA2B, RSU1,
PADI4, ENKUR, RRM2P3, MFAP3L, SBSPON, PVALB, PSTPIP2, MORC3, PTP4A2P2, COL24A1, OST4, TRBV28, FLI1, CMTM5, NAT8B, TAL1, QTMAN, NFE2, NT5C3A, STON2, ITGB3, MPL, TMSB4XP1, EGF, CLK3P2,
RAB8A, PTGS1, GMPR, LIMS1, TLK1, WDR44, GLCE, EHD3, BTK, SNAP23, ELOVL7, TEC, CTSW, CNST, CLEC2L, PRKCB, LANCL3, PCYT1B, MYL4, CLEC12A, PTPN12, GNG11, KIF28P, BANK1, LY6G6E,
ACER2, RUFY1, TRPC2, FYB1, RP11-632K20.7, CPNE5, TRIM58, ANKRD55, CST7, PPBPP2, XXBAC-BCX360G3.2, XXBAC-BPG554J19.2, OR2W3, GPR55, CABP5, EFCAB13, XK, ZNF438, TLR5, EFHC2, NDST3, PRKCQ, PDE5A, MARCHF2, PLEK,
AVPR1A, LGALS12, MPP1, CD244, MEF2C, DYTN, BTNL10P, CTD-2547E10.3, CTD-3092A11.3, H2BC9, ACVR2A, TNNC2, ARHGAP10, HACD4, ADGRE1, CASP5, IPCEF1, CTD-2547E10.6, JAK2, GNG8, TMEM140, GP6, ANKRD28, ARHGDIB, FAM13B,
AP1S2, IRAG2, UIMC1, GP5, VEPH1, RP11-142C4.4, TREML4, MCEMP1, TRPC6, PYHIN1, MYCT1, MTRNR2L2, CCDC92, SLA2, PGRMC1, PGBD4P1, TBC1D31, TRBV7-5, UBE2Q2, ABCC4, DOK2, AC093642.5, LSMEM1, SPIC, FASLG,
RP4-777O23.3, PTPRJ, NT5M, SAXO6, GSTA6P, PCMTD1, P2RY10, TXK, PIK3CG, STX11, PLEKHA8P1, PZP2P, CD96, TIPE2, MLH3, SIAH2, SEPTIN6, IRAK3, SAMD14, ACCSL, SUSD1, XXBAC-BPG32J3.20, SELP, CEACAM21, KLRB1,
UXS1, CNTLN, ARHGAP18, THEM5, TOMM20P2, MCUR1, SH2D1B, FAXDC2, RP11-206L10.8, NAP1L1, DMC1, TLN1, SAMSN1, CD36, CELF2, SEC14L5, GCSAML, GPC5, ABLIM3, RASA3, GIMAP8, TASL, STK4, SH2D1A, LYN,
RHBDD1, GNAZ, KCNA3, METTL21EP, RNASE2, TGFB1, DAB2, FLACC1, AC013264.1, BTLA, HBQ1, ZCCHC17, MEOX2, P2RY13, LOC100421166, DDX11L10, TRGV7, BMS1P7, CCDC7, TRGV8, MT-ND2, GLYATL1P1, PAIP2, LUC7L2, GAB3,
TM6SF1, SKAP2, CD28, GIPC3, CALHM6, SNN, LYL1, CRPPA, SCGB1C2, FAM30B, RP11-748H22.1, RP11-17M15.2, AL356053.1, NLK, MCTP1, EIF2AK1, GZMA, TMEM71, LRRK2, H1-6, AC004076.9, PCP2, RAB31, CCR2, TPTE2P5
